hereditary spastic paraplegia 46
Caenorhabditis elegans, Alliance of Genome Resources disease annotations

A hereditary spastic paraplegia that has material basis in mutation in the GBA2 gene on chromosome 9p.

Identifier: DOID:0110798
Synonyms: autosomal recessive spastic paraplegia 46; autosomal recessive spastic paraplegia type 46; GBA2-RELATED CONDITION; SPG46
Parent terms: is a autosomal recessive disease; is a hereditary spastic paraplegia
Evidence codes: IEA electronic annotation

Associated genes (2):
- hpo-13 (Non-lysosomal glucosylceramidase): implicated via orthology, IEA based on GBA2 (Hsa)
- R08F11.1 (Glycosyl-hydrolase family 116 catalytic region domain-containing protein;Non-lysosomal glucosylceramidase): implicated via orthology, IEA based on GBA2 (Hsa)
